abnormality of the left ventricle
Homo sapiens, Harmonizome dataset HPO Gene-Disease Associations

An abnormality of the left ventricle of the heart. (Human Phenotype Ontology, HP_0001711)

Link: http://compbio.charite.de/hpoweb/showterm?id=HP:0001711
Set type: phenotype
Association: gene-phenotype associations by mapping disease genes to disease phenotypes
Measurement: association by data aggregation

Genes (49):
ABCA1 ABCC9 ACTC1 AIP ARL6 B3GAT3 BBS1 BBS10 BBS12 BBS2 BBS4 BBS5 BBS7 BBS9 CACNA1D CAV3 CEP290 CEP57 COQ9 DTNA EPG5 FKRP GLA GNAS GYS1
HDAC4 IFT27 JPH2 LDB3 LZTFL1 MKKS MKS1 MYH7 MYLK2 MYOZ2 NEXN NKX2-5 PLN POMT2 PTPN11 SCN5A SMAD3 SSTR5 TAB2 TNNT2 TPK1 TRIM32 TTC8 WDPCP
